Organism: Homo sapiens
Source: Probes & Drugs

Targets (4):
- CHEK1 (checkpoint kinase 1): biochemical pActivity 4.8
- PARP1 (poly(ADP-ribose) polymerase 1): biochemical pActivity 4.6
- PIM1 (Pim-1 proto-oncogene, serine/threonine kinase): biochemical pActivity 5.1
- RPS6KA3 (ribosomal protein S6 kinase A3): biochemical pActivity 5.3

Compound: PD218472
